Abnormal distal phalanx morphology of finger
Homo sapiens, Human Phenotype Ontology gene annotations

Any anomaly of distal phalanx of finger.

Identifier: HP:0009832
Synonyms: Abnormal terminal phalanges of the hand; Abnormality of the distal phalanges of the hand; Abnormality of the distal phalanx of finger; Abnormality of the outermost finger bone
Parent terms: is a Abnormal finger phalanx morphology
Child terms with annotated genes: Distal finger symphalangism (8); Drumstick terminal phalanges (3); Aplasia/Hypoplasia of the distal phalanges of the hand (130); Broad distal phalanx of finger (27); Curved distal phalanges of the hand (2); Osteolytic defects of the distal phalanges of the hand (5); Triangular shaped distal phalanges of the hand (2); Duplication of the distal phalanx of hand (14); Tapered distal phalanges of finger (4); Abnormality of the epiphyses of the distal phalanx of finger (7); Slender distal phalanx of finger (1); Long distal phalanx of finger (2); Sclerosis of distal phalanx of finger (2)

Genes with this phenotype in their diseases (9):
- MEG3 (maternally expressed 3): Kagami-Ogata syndrome due to paternal uniparental disomy of chromosome 14 (ORPHA:96334, occasional)
- DLK1 (delta like non-canonical Notch ligand 1): Kagami-Ogata syndrome due to paternal uniparental disomy of chromosome 14 (ORPHA:96334, occasional)
- RNU4ATAC (RNA, U4atac small nuclear): Microcephalic osteodysplastic primordial dwarfism types I and III (ORPHA:2636, very frequent)
- RTL1 (retrotransposon Gag like 1): Kagami-Ogata syndrome due to paternal uniparental disomy of chromosome 14 (ORPHA:96334, occasional)
- RAB3GAP2 (RAB3 GTPase activating non-catalytic protein subunit 2): Cataract-intellectual disability-hypogonadism syndrome (ORPHA:1387, frequent)
- RMRP (RNA component of mitochondrial RNA processing endoribonuclease): Cartilage-hair hypoplasia (ORPHA:175, very frequent)
- PITX1 (paired like homeodomain 1): Brachydactyly-elbow wrist dysplasia syndrome (ORPHA:1275, very frequent)
- RAB3GAP1 (RAB3 GTPase activating protein catalytic subunit 1): Cataract-intellectual disability-hypogonadism syndrome (ORPHA:1387, frequent)
- MACROH2A1 (macroH2A.1 histone): Brachydactyly-elbow wrist dysplasia syndrome (ORPHA:1275, very frequent)

Further genes annotated to more specific terms (169):
ABCC9, ACP5, ACTL6B, ADAMTS15, ALG6, AMMECR1, ARHGAP31, ARID1A, ARID1B, ARID2, ARSL, ASCC3, ATP6V1B2, B3GALT6, B3GAT3, BANF1, BCR, BGN, BMPR1B, BRF1, CANT1, CBFB, CCDC22, CHST11, CHST3,
CHUK, CLCN7, COG4, COL10A1, COL2A1, COMP, CREBBP, CRIPT, CRKL, CTSC, CTSK, CWC27, DDR2, DLL4, DOCK6, DSP, DVL1, DYNC2LI1, EDA, EDA2R, EOGT, EP300, ERI1, EVC, EVC2,
EXOSC2, FBXO11, FGFR2, FIG4, FLNA, FLNB, FLVCR1, FN1, FTO, FTSJ1, GATAD2B, GDF5, GeneID:105259599, GeneID:105804841, GGCX, GJA5, GJA8, GLI1, GLI3, GNAS, GNPNAT1, GPC3, GPC4, HNRNPR, HOXA13,
HOXD13, HS2ST1, IARS1, IFT122, IFT43, IFT52, IFT57, IGF2, IHH, JAG1, KCNH1, KCNJ8, KCNN3, KDM5C, KIF22, KIF7, KNSTRN, LBR, LEMD3, LMNA, LRP4, MAP3K7, MAPK1, MAU2, MCTP2,
MED16, MGP, MRPS28, MTOR, NFIX, NOG, NOTCH1, NOTCH2, NSDHL, NXN, PAH, PCNT, PDGFRB, PGAP2, PGAP3, PHF6, PIGB, PIGF, PIGL, PIGN, PIGO, PIGS, PIGV, PIGW, PIGY,
PIK3CD, POC1A, POR, PPP2R3C, PRKACA, PRKACB, PRMT7, PTBP1, PTCH1, PTHLH, RBPJ, ROR2, RPS6KA3, SALL4, SETBP1, SETD5, SF3B4, SLC25A24, SMARCA2, SMARCB1, SMARCE1, SOST, SOX11, SPTBN1, SRCAP,
STAMBP, TBC1D24, TBX3, TFAP2B, TGFBR2, TOP2B, TRPS1, TRPV4, TWIST1, UBAP2L, VAC14, VKORC1, VPS35L, WDR19, WDR35, WLS, WNT5A, ZBTB20, ZMPSTE24
